cyclofenil
Homo sapiens, DSigDB

Evidence: PubChem bioassay activity

Targets (3):
- HSPB1 (heat shock protein family B (small) member 1): Potency 26.6011 uM
- NFE2L2 (NFE2 like bZIP transcription factor 2): Potency 29.847 uM; Ratio Potency (uM) 29.847 uM
- PPARG (peroxisome proliferator activated receptor gamma): Ratio Potency (uM) 12.6958 uM
